# MP_ABNORMAL_T_HELPER_1_CELL_DIFFERENTIATION

Organism: Mus musculus
Source: MSigDB 2026.2.Mm, Mammalian Phenotype Ontology

atypical production of or inability to produce the subset of the type of T-helper cell whose cytokine production favors cellular immune responses and delayed type hypersensitivity

Members (21):
Cd247, Cd274, Gadd45b, Gadd45g, Gpr174, Ifngr2, Il2, Irf4, Map4k3, Mapk8, Mapk9, Pcsk1, Prkcq, Ptger1, Rel, Sema4a, Sit1, Slc1a5, Stat6, Tbx21, Unc93b1

Exact source: MP:0008088
